GO term: positive regulation of chemokine (C-X-C motif) ligand 1 production
Species: Rattus norvegicus
Database: Gene Ontology annotations
Description: Any process that activates or increases the frequency, rate or extent of chemokine (C-X-C motif) ligand 1 production.
Identifier: GO:2000340
Synonyms: positive regulation of CXCL1 production; positive regulation of KC production; positive regulation of keratinocyte derived chemokine production; positive regulation of SCYB1 production
Parent terms: is a positive regulation of chemokine production; is a regulation of chemokine (C-X-C motif) ligand 1 production
Regulates: positively regulates chemokine (C-X-C motif) ligand 1 production
Aspect: biological process
Evidence codes: IEA electronic annotation; ISO sequence orthology

Genes annotated directly (5):
- Il17ra (interleukin 17 receptor A): involved in, ISO
- Trpv4 (transient receptor potential cation channel, subfamily V, member 4): involved in, IEA; ISO
- Il17a (interleukin 17A): involved in, ISO
- Tirap (TIR domain containing adaptor protein): involved in, ISO
- Il17f (interleukin 17F): involved in, IEA; ISO
